Organism: Mus musculus
Source: miEAA, miRTarBase mature

microRNAs (2):
- mmu-miR-7b-5p
- mmu-miR-297a-5p

microRNA set: Arrb1
